# cfa-miR-219-5p

Organism: Canis lupus familiaris
Source: miRDB v6.0
Method: targets predicted by MirTarget, scored from 50 to 100; a score above 80 is most likely real

Predicted targets, score 80 to 90 (41):
ABCB10, ABHD10, ABHD13, ALDH7A1, CAMK1D, CAPS, CCDC28A, CCNA2, CD164, CFL2, CRLF3, DIAPH3, DNAL1, EYA1, FAM199X, FBXO3, FHIP1B, FZD4, GBA2, ISL1, KCNH8, KLHL9, KRT222, LEF1, MFNG,
MIER3, PDGFRA, PI4KA, PLXDC2, PTPRB, RORB, SFMBT1, SLC35E1, SLK, SYT5, TGFBR2, THRB, TSC22D2, UBASH3B, UBR1, ZNF609

Predicted targets, score 90 to 100 (15):
INPP5J, NDRG4, BICRAL, ELOVL7, TPCN1, EPHA7, NR2C2, SDK1, TMEM98, SCAI, CLOCK, ASH1L, DDX10, DNAJC6, PHACTR2

Transcript models since retired from RefSeq, score 80 or more (75):
XM_005624527, XM_005638071, XM_848443, XM_005629738, XM_014118259, XM_005624528, XM_005620631, XM_005621146, XM_539528, XM_005617424, XM_005631964, XM_014117121, XM_005638069, XM_014122627, XM_005624530, XM_014109463, XM_014117068, XM_014118812, XM_005617404, XM_005624529, XM_014109177, XM_005638070, XM_005620626, XM_005638040, XM_014109175,
XM_005624526, XM_850180, XM_014106672, XM_014118511, XM_005620623, XM_014116592, XM_014106275, XM_014111326, XM_014106673, XM_005620629, XM_014121602, XM_005632425, XM_014109299, XM_014113707, XM_014111327, XM_005632429, XM_014115338, XM_005628857, XM_014106674, XM_014118809, XM_005633950, XM_005633946, XM_005633766, XM_014118452, XM_014115336,
XM_546859, XM_014122112, XM_005632426, XM_005640991, XM_014109300, XM_014115017, XM_005624833, XM_005620630, XM_014109304, XM_005633942, XM_005623072, XM_005638039, XM_014122624, XM_005620624, XM_014117079, XM_014108288, XM_014118810, XM_014122827, XM_014118451, XM_005637877, XM_005620632, XM_005632428, XM_005616176, XM_005632430, XM_005620625
